Transcription factor: EBF1 (EBF transcription factor 1) (part 3 of 4)
Species: Homo sapiens
Database: UniBind robust binding sites
Method: ChIP-seq peaks with a well-placed motif match, within 1000 bases of a transcription start site; from most of the collection's experiments

Genes with a site, most supported first, continued:
FAM227B, ATP8B4, SPPL2A, AP4E1, ENSG00000273674, AC073964.1, TIPE3, LEO1, ENSG00000289025, ENSG00000260618, ENSG00000287500, ONECUT1, AC018926.1, MNS1, TCF12, ENSG00000285253, TCF12-DT, LIPC, ENSG00000199730, ADAM10, ENSG00000286897, MINDY2, MINDY2-DT, MYO1E, RNA5SP396,
GTF2A2, BNIP2, ENSG00000259564, VPS13C, ENSG00000259251, TLN2, TPM1, ENSG00000259498, APH1B, AC007950.2, USP3-AS1, HERC1, DAPK2-AS1, SNX1, CIAO2A, PCLAF, ENSG00000259316, ZNF609, ENSG00000259635, PIF1, MTFMT, RASL12, CLPX, PARP16, HACD3,
SLC24A1, INTS14, AC011939.2, RAB11A, DIS3L, MAP2K1, SNAPC5, MIR4512, ZWILCH, RPL4, SMAD6, SMAD3, AAGAB, IQCH, AC009292.2, SKOR1-AS1, RNU6-1, CLN6, FEM1B, ENSG00000260657, ITGA11, CORO2B, EWSAT1, KIF23, KIF23-AS1,
ENSG00000259191, ENSG00000245750, AC021818.1, AC026583.1, MYO9A, PKM, CELF6, ENSG00000273025, HEXA, HEXA-AS1, ENSG00000260729, ADPGK, ADPGK-AS1, MRPS15P1, CD276, STOML1, PML, AC023300.1, ARID3B, ENSG00000275527, CLK3, AC100835.1, CYP1A2, MPI, COX5A,
PPCDC, ENSG00000260483, TRCG1P, NEIL1, ENSG00000275645, MAN2C1, ENSG00000260274, AC105137.2, PTPN9, IMP3, AC105020.6, AC105020.1, UBE2Q2, ISL2, SCAPER, PSTPIP1, LINGO1-AS1, ENSG00000280359, RN7SL214P, AC104758.4, ENSG00000291296, CIB2, IREB2, PSMA4, CHRNB4,
ADAMTS7, CTSH, MTHFS, AC015871.7, ENSG00000288592, ST20-MTHFS, ENSG00000259642, AC015871.4, ENSG00000288604, ENSG00000279719, ZFAND6, ARNT2-DT, TLNRD1, ENSG00000277782, IL16, SNHG21, AC105339.6, FSD2, WHAMM, C15orf40, ZSCAN2, ENSG00000176700, ENSG00000291159, WDR73, NMB,
ENSG00000286505, PDE8A, ENSG00000291212, RNU7-79P, KLHL25, MRPS11, MRPL46, DET1, ENSG00000173867, ENSG00000259569, ABHD2, AC013565.3, RNU7-195P, POLGARF, TICRR, IDH2, ENSG00000259685, GDPGP1, CIB1, ENSG00000284626, IQGAP1, LOC105370969, FES, MAN2A2, UNC45A,
HDDC3, RCCD1, ENSG00000258384, VPS33B, VPS33B-DT, AC068831.6, ENSG00000284946, AC123784.1, AC116903.1, FAM174B, RPL31P6, AC106028.2, AC106028.4, ENSG00000258895, ENSG00000259275, LUNAR1, TTC23, LRRC28, LINC02244, LYSMD4, RN7SL484P, ENSG00000259655, SPATA41, LINS1, ASB7,
SNRPA1, AC090164.2, ENSG00000259695, TARS3, ENSG00000226942, HBZ, FAM234A, AXIN1, PGAP6, RPL23AP5, MIR5587, PIGQ, NHLRC4, METTL26, MCRIP2, ANTKMT, HAGHL, LMF1-AS1, LMF1, ENSG00000260702, UNKL, UNKL-AS1, CLCN7, TELO2, MAPK8IP3,
AL031710.2, MAPK8IP3-AS1, MSRB1, NDUFB10, NOXO1, NTHL1, TSC2, MLST8, CCNF, TEDC2, ENSG00000260874, TBC1D24, MIR3178, ENSG00000215154, LOC652276, SRRM2, SRRM2-AS1, FLYWCH1-AS1, KREMEN2, PAQR4, AC004233.1, AC004233.2, TNFRSF12A, CLDN6, BICDL2,
LOC124903629, ZNF213, ZNF213-AS1, OR1F1, ZNF200, LINC00921, ENSG00000290183, ZNF263, NAA60, ENSG00000263212, AC004494.1, NLRC3, SLX4, TRAP1, LOC105371062, ENSG00000288935, GLIS2, DNAAF8, ANKS3, ENSG00000285952, TMEM114, METTL22, ABAT, ENSG00000140650, TMEM186,
CARHSP1-DT, USP7, HAPSTR1, AC087190.1, GRIN2A, ATF7IP2, DEXI, RMI2, LOC105371083, ENSG00000262703, APOLTP, ZC3H7A, AC010654.1, GSPT1, AC003009.1, ERCC4, MIR365A, AC009152.6, XYLT1, RPS15A, ENSG00000260352, GDE1, CCP110, KNOP1, IQCK,
LYRM1, DCUN1D3, ERI2, LDAF1, DNAH3, MIR3680-1, METTL9, OTOA, POLR3E, SCNN1G, CCNYL7, ENSG00000260247, CHP2, ENSG00000279756, PRKCB, LINC01567, ENSG00000262587, LCMT1P1, ENSG00000261045, NSMCE1, NSMCE1-DT, KATNIP, GTF3C1, SULT1A2, SH2B1,
TUFM, AC133550.3, ATP2A1, ATP2A1-AS1, SPNS1, ENSG00000261067, SPN, KIF22, MVP, CDIPT, CDIPTOSP, AC120114.2, KCTD13, ENSG00000247735, TMEM219, TAOK2, LOC112694756, TBX6, MAPK3, CORO1A, ENSG00000261416, CD2BP2, ENSG00000260219, ZNF771, ZNF768,
ENSG00000278922, ZNF747, RPL7L1P16, ZNF764, ZNF689, ENSG00000289491, SRCAP, SRCAP-AS1, RNF40, CFAP119, ZNF629, BCL7C, MIR762, FBXL19, FBXL19-AS1, SETD1A, AC135048.3, STX4, AC135050.4, ZNF646, BCKDK, FUS, PYCARD-AS1, ITGAD, ZNF843,
ARMC5, AC026471.1, LOC105371200, ENSG00000261084, VPS35, GPT2, DNAJA2, DNAJA2-DT, ENSG00000259983, ABCC11, ENSG00000260184, SYNAGE, ZNF423, ENSG00000280131, AC027348.1, ENSG00000279842, CNEP1R1, TENT4B, LOC124900375, LOC124903770, ENSG00000205414, ENSG00000260249, LINC02128, ENSG00000260057, AC007333.2,
ENSG00000260887, AC026462.5, CASC16, AC026462.2, LINC03064, AC026462.4, CHD9, RBL2, AKTIP, AC007497.1, RPGRIP1L, FTO, AC007496.1, ENSG00000278928, BBS2, NLRC5, RSPRY1, PSME3IP1, CFAP20, ENSG00000260927, CSNK2A2, GINS3, AC009118.2, ENSG00000280261, AC092337.1,
AC092138.2, ENSG00000246898, BEAN1, AC010542.2, TK2, CKLF, CKLF-CMTM1, AC018557.3, ENSG00000288854, CBFB, TRADD, FBXL8, E2F4, ELMO3, PLEKHG4, ATP6V0D1, ATP6V0D1-DT, AGRP, ENSG00000280214, ACD, PARD6A, ENKD1, C16orf86, TSNAXIP1, RANBP10,
THAP11, EDC4, ENSG00000261884, PSMB10, DPEP2NB, NFATC3, AC020978.5, SLC7A6, RNU6-1262P, TANGO6, ENSG00000260914, VPS4A, NIP7, COG8, TERF2, NQO1, NQO1-DT, NOB1, EXOSC6, ST3GAL2, FCSK, IL34, VAC14, ZNF23, ENSG00000247324,
ZNF19, TAT-AS1, AC009097.1, AC009097.3, SNORD71, ATXN1L, ZNF821, AC009127.1, IST1, DHODH, DHX38, TXNL4B, PMFBP1, ZFHX3-AS1, LINC01572, ENSG00000279420, PSMD7, PSMD7-DT, MLKL, WDR59, ZNRF1, AC099508.1, ZFP1, CTRB2, CTRB1,
CFDP1, AC009163.7, ADAT1, KARS1, ENSG00000166848, MON1B, WWOX, AC009145.3, AC009159.1, CENPN, ENSG00000286221, C16orf46, ENSG00000245059, PKD1L2, GAN, ENSG00000289067, CMIP, AC099524.1, ENSG00000289733, ENSG00000197943, SDR42E1, LOC101928446, AC099506.3, HSDL1, DNAAF1,
TAF1C, KCNG4, MEAK7, GSE1, CLMB, MIR6774, ENSG00000268804, AC092723.5, AC130467.1, ENSG00000260795, MAP1LC3B, ZCCHC14, ZCCHC14-DT, AC126696.1, BANP, ZC3H18, ENSG00000289151, MVD, SNAI3-AS1, RNF166, ENSG00000224888, PIEZO1, APRT, GALNS, TRAPPC2L,
PABPN1L, ENSG00000205018, ENSG00000261226, ZNF778, ZNF778-DT, ENSG00000200084, DPEP1, CHMP1A, SPATA33, CDK10, LINC02166, VPS9D1-AS1, SPIRE2, TCF25, DEF8, CENPBD1P, AFG3L1P, PRDM7, LIAT1, LOC105371430, VPS53, GEMIN4, ENSG00000235361, ABR, CRK,
MIR22HG, RPA1, SMYD4, DPH1, HIC1, ENSG00000262810, AC090617.1, ENSG00000280280, OR1A1, CTNS, SHPK, ENSG00000262304, EMC6, TAX1BP3, CAMKK1, ATP2A3, ANKFY1, SPNS3, AC118754.2, MED11, GLTPD2, MINK1, RN7SL784P, C17orf107, CHRNE,
ZNF594, ZNF594-DT, SCIMP, RABEP1, AC004148.1, DHX33, ENSG00000262099, DERL2, MIS12, LOC124903903, ENSG00000215067, RNASEK, PHF23, SLC2A4, PLSCR3, TMEM256, ENSG00000262481, SPEM3, ENSG00000286007, CHRNB1, TNFSF13, AC016876.3, EIF4A1, ENSG00000264772, CD68,
WRAP53, TP53, KDM6B, TMEM88, CHD3, RNF227, ALOXE3, ENSG00000288993, PER1, TMEM107, ENSG00000266824, BORCS6, ENSG00000271002, AURKB, SLC25A35, KRABD2, AC135178.4, RPL26, ENSG00000263809, ENSG00000288750, NTN1, CFAP52, STX8, GLP2R, GSG1L2,
GAS7, SCO1, ZNF18, ENSG00000289910, ARHGAP44-AS1, ELAC2, AC005224.1, AC005863.1, UBB, AC093484.2, SNHG29, ENSG00000277108, SNORD49A, ZNF287, ZNF624, AC098850.2, TNFRSF13B, AC104024.3, ENSG00000278864, COPS3, RASD1, AC020558.1, GID4, ATPAF2, LLGL1,
MIEF2, TOP3A, SLC5A10, EPN2, B9D1, AC124066.1, MAPK7, RNF112, LOC105371574, RPL17P43, ENSG00000262681, AKAP10, AC087393.2, USP22, TMEM11, TMEM11-DT, NATD1, WSB1, MIR4522, TMEM97, TNFAIP1, IFT20, SARM1, FOXN1, ALDOC,
SPAG5, ENSG00000227543, BLTP2, PROCA1, RPL23A, SNORD42B, ERAL1, DHRS13, PIPOX, LOC100421028, TAOK1, AC068025.1, MIR4523, TP53I13, ENSG00000290082, AC104564.4, ANKRD13B, CORO6, LOC124904117, EFCAB5, BLMH, GOSR1, AC005562.1, ENSG00000248121, ENSG00000290395,
AC127024.4, ATAD5, RPS17P3, ENSG00000265798, NF1, MIR4733HG, MIR4733, RAB11FIP4, RN7SL45P, ENSG00000278977, MIR4724, LRRC37B, ENSG00000265794, LOC105371734, ENSG00000265125, CCL11, ENSG00000225582, ENSG00000278860, AC022903.1, NLE1, UNC45B, SLFN13, SLFN12L, AP2B1, CCL3-AS1,
CCL3, CCL3L3, MRM1, MLLT6, AC006449.2, PCGF2, RPL23, SNORA21, AC006441.3, FBXO47, ENSG00000266101, CACNB1, RPL19, STAC2, PPP1R1B, PNMT, ERBB2, PGAP3, MIR4728, IKZF3, ORMDL3, LRRC3C, AC090844.2, NR1D1, MSL1,
WIPF2, CDC6, ENSG00000278918, KRTAP4-5, ENSG00000108516, KRT42P, EIF1, JUP, NT5C3B, CNP, NKIRAS2, DNAJC7, DHX58, RAB5C, ENSG00000267261, ENSG00000267658, MLX, PSMC3IP, AC067852.5, EZH1, RAMP2, RAMP2-AS1, BECN1, PSME3, MIR6781,
RPL27, BRCA1, NBR2, NBR1, ENSG00000267002, ENSG00000267340, DHX8, CD300LG, FAM215A, HDAC5, HROB, ATXN7L3, ENSG00000288877, GRN, CCDC43, ENSG00000279879, GJC1, ACBD4, AC142472.1, HEXIM2, ENSG00000224505, ENSG00000262879, MYL4, ITGB3, ENSG00000259753,
KPNB1, KPNB1-DT, OSBPL7, AC018521.7, SP2, ENSG00000264920, PNPO, ENSG00000234494, PRR15L, NFE2L1, CBX1, SNX11, HOXB6, TTLL6, ATP5MC1, PHOSPHO1, FLJ40194, ZNF652, ZNF652-AS1, PHB1, SPOP, SLC35B1, AC015795.1, AC027801.3, DLX4,
H1-9P, XYLT2, ENSG00000279792, ACSF2, EPN3, AC021491.3, ANKRD40, LUC7L3, AC005920.1, AC005920.3, NME1-NME2, NME1, MBTD1, UTP18, COX11, STXBP4, TRIM25, AC015912.3, SCPEP1, ENSG00000279555, LOC101927557, MRPS23, CUEDC1, AC015813.4, MKS1,
LOC105371841, MPO, SUPT4H1, MTMR4, ENSG00000289147, SEPTIN4, LOC124904154, RAD51C, TEX14, IGBP1C, RNU6-518P, YPEL2, CLTC, AC091271.1, MIR21, RNFT1, RNFT1-DT, ENSG00000267416, LOC100996660, CA4, H3P42, CHCT1, APPBP2, ENSG00000259349, PPM1D,
TLK2, ENSG00000265262, AC006270.1, CYB561, TACO1, CCDC47, DDX42, PSMC5, FTSJ3, SMARCD2, TCAM1P, SNORD104, SNHG25, SNORA50C, ENSG00000281311, TEX2, POLG2, ENSG00000291117, AXIN2, MIR634, CACNG4, ENSG00000289877, C17orf58, KPNA2, AC005332.4,
ENSG00000290793, SLC16A6, ARSG, ABCA9, ENSG00000278972, ENSG00000228118, SOX9-AS1, LINC02003, AC007639.1, COG1, VCF1, MTNAP1, CD300LB, LOC107985074, AC064805.1, ENSG00000264659, HID1, KCTD2, ATP5PD, ARMC7, NT5C, ENSG00000279035, MRPS7, GGA3, SLC25A19,
MIR3678, TMEM94, SMIM5, ERLN, H3-3B, UNK, MIR4738, WBP2, TRIM65, AC087289.2, CDK3, SRP68, UBALD2, PRPSAP1, SPHK1, AANAT, UBE2O, ST6GALNAC2, JMJD6, METTL23, MFSD11, MIR636, LINC00868, MGAT5B, AC016168.1,
LOC105371899, ENSG00000280122, SNHG20, SCARNA16, MIR6516, AC111170.1, TK1, AFMID, ENSG00000279886, LINC01993, SOCS3, SOCS3-DT, PGS1, LOC124900399, RNU6-638P, C1QTNF1-AS1, CBX8, AC100791.2, ENSG00000262772, AC100791.3, CARD14, AC087741.1, ENDOV, RNF213-AS1, LINC03048,
AC110285.5, FAAP100, NPLOC4, TSPAN10, CCDC137, OXLD1, ENSG00000262831, SIRT7, MAFG, MILIP, AC145207.1, AC145207.7, ASPSCR1, DUS1L, AC132872.3, AC132872.1, LINC01970, HEXD, NARF, NARF-AS2, WDR45B, ENSG00000279613, AC024361.3, ENSG00000288807, THOC1,
ENSG00000263884, LOC105371956, SMCHD1, CBX3P2, EMILIN2, ENSG00000289061, MYL12A, AP005329.3, ENSG00000177337, ENSG00000262001, AP002478.2, DLGAP1-AS3, MIR6718, ENSG00000265316, MTCL1, AP005899.2, NDUFV2, ENSG00000265257, ENSG00000288939, LINC01255, AP001109.1, CHMP1B, MPPE1, AP001269.4, AFG3L2,
PRELID3A, AP005482.2, SEH1L, LDLRAD4, MIR4526, SNRPD1, MIB1, RBBP8, AC090912.1, MIR4741, AC011731.1, SLC35D4, RMC1, TTC39C, LINC01915, ENSG00000263862, AC012588.1, DTNA, ZNF396, ENSG00000279074, INO80C, ENSG00000267140, ENSG00000289891, AC090220.1, AC090229.1,
ELP2, SLC39A6, ENSG00000288917, FHOD3, AC055840.1, ENSG00000267101, ATP5F1A, ARK2N, IER3IP1, ENSG00000267228, SMAD2, ENSG00000267591, CFAP53, HNRNPA3P16, ELAC1, ENSG00000267699, RNU1-46P, TCF4, LOC105372126, ENSG00000267712, LOC105372132, MALT1, MALT1-AS1, SEC11C, AC105094.1,
ZCCHC2, RN7SL705P, ENSG00000289724, SERPINB8, LOC105372165, ENSG00000275448, TIMM21, FBXO15, CNDP2, LINC01893, ZNF516, ZNF516-DT, ENSG00000266256, NFATC1, AC114341.1, AC114341.2, MADCAM1, TPGS1, ENSG00000266933, GZMM, ENSG00000267751, ENSG00000267036, PRSS57, PALM, PTBP1,
MIR3187, R3HDM4, WDR18, AC004528.2, POLR2E, MIDN, ENSG00000288704, NDUFS7, DAZAP1, C19orf25, TCF3, ONECUT3, REXO1, KLF16, ABHD17A, ADAT3, SCAMP4, CSNK1G2, AP3D1, DOT1L, PLEKHJ1, MIR6789, SF3A2, JSRP1, PEAK3,
LMNB2, LINC01775, AC092068.1, MIR7850, AC006538.3, AC006538.1, SGTA, THOP1, ZNF556, ZNF57, ZNF77, TLE6, TLE5, S1PR4, ENSG00000289471, NCLN, FZR1, ENSG00000267436, HMG20B, CACTIN, APBA3, MRPL54, DAPK3, SNORD37, EEF2,
ZBTB7A, MAP2K2, CREB3L3, YJU2, ENSG00000280247, FSD1, MPND, SH3GL1, MIR4746, HDGFL2, AC011498.1, SEMA6B, TIPE1, MYDGF, ENSG00000267484, UHRF1, KDM4B, SAFB2, SAFB, RPL36, HSD11B1L, MICOS13, DUS3L, NDUFA11, ENSG00000267740,
MLLT1, CLPP, AC011491.3, ALKBH7, GTF2F1, ENSG00000214347, MIR6790, DENND1C, TUBB4A, TNFSF14, GPR108, MIR6791, VAV1, ENSG00000290427, ENSG00000269761, ZNF557, MBD3L3, ENSG00000267852, PNPLA6, PCP2, RETN, RPL21P129, MAP2K7, AC010336.1, ELAVL1,
ENSG00000289255, ZNF414, ZNF558, MBD3L1, ZNF266, ENSG00000287275, ZNF121, ZNF561, ZNF561-AS1, FBXL12, UBL5, DNMT1, MIR4322, AC011511.3, ICAM4, ICAM5, ICAM4-AS1, CDC37, MIR1181, PDE4A, ATG4D, ILF3, ILF3-DT, MIR4748, CARM1,
YIPF2, TIMM29, SPC24, ENSG00000267082, RAB3D, TMEM205, CCDC159, SWSAP1, AC024575.1, PRKCSH, ODAD3, ZNF653, ENSG00000267477, ECSIT, ELOF1, ACP5, ZNF627, ZNF823, ZNF433-AS1, ENSG00000286098, ZNF433, ZNF20, ZNF136, RPL28P5, ZNF44,
ZNF709, ENSG00000269755, ENSG00000196826, ZNF564, MAN2B1, WDR83, DHPS, ENSG00000285589, TNPO2, TRIR, MIR5684, PRDX2, THSD8, MAST1, DNASE2, AC020934.2, LYL1, IER2, YJU2B, MRI1, ENSG00000267582, MIR27A, MIR23A, MIR24-2, DCAF15,
PODNL1, AC022098.4, IL27RA, AC022098.2, PALM3, ENSG00000141858, PRKACA, SMIM46, ASF1B, ADGRL1-AS1, ADGRE5, AC008569.1, PKN1, CLEC17A, ZNF333, ADGRE2, OR7C1, OR7A5, PGLYRP2, ENSG00000267517, KLF2, EPS15L1, ENSG00000289330, CHERP, AC008764.6,
MED26, ENSG00000141979, SMIM7, ENSG00000268790, AC008737.3, AC008737.1, RN7SL823P, HAUS8, MYO9B, USE1, NR2F6, ANKLE1, ABHD8, MRPL34, DDA1, GTPBP3, BST2, BISPR, SLC27A1, PGLS, PGLS-DT, COLGALT1, ENSG00000279300, MAP1S, JAK3,
RPL18A, CCDC124, ARRDC2, ENSG00000273654, IL12RB1, RAB3A, AC005759.1, CIST1, PDE4C, JUND, MIR3188, GDF15, SSBP4, ELL, FKBP8, REX1BD, TMEM59L, CRTC1, COPE, DDX49, HOMER3, ENSG00000269019, SUGP2, ARMC6, ENSG00000064489,
RFXANK, BORCS8, NR2C2AP, SUGP1, MAU2, GATAD2A, ENSG00000259242, PBX4, GMIP, ATP13A1, ZNF101, ZNF14, ENSG00000268620, ZNF714, ZNF738, AC123912.2, ENSG00000274503, AC005580.1, AC005381.1, AC005394.1, UQCRFS1, UQCRFS1-DT, POP4, CCNE1, URI1,
ENSG00000288072, ENSG00000267760, DPY19L3, DPY19L3-DT, AC008738.1, ENSG00000289378, UBA2, LOC124904695, ZNF302, SCGB2B2, ENSG00000279329, ZNF181, AC020910.5, LOC401913, LINC00904, GRAMD1A, ENSG00000269303, MIR6887, LGI4, FXYD5, FAM187B2P, MAG, CD22, TMEM147, TMEM147-AS1,
LINC01766, RBM42, KMT2B, U2AF1L4, ENSG00000188223, PSENEN, ENSG00000267120, LIN37, HSPB6, PROSER3, ARHGAP33, RN7SL402P, NFKBID, SYNE4, OVOL3, TBCB, POLR2I, ENSG00000279504, CAPNS1, ZFP14, ZNF382, ZNF461, ZNF790, ZNF345, ENSG00000291239,
ZNF420, AC010632.1, ZNF383, ZNF875, ZNF527, ZNF570, ZNF569, ZNF573, ENSG00000267422, SIPA1L3, WDR87, DPF1, PPP1R14A, SPINT2, YIF1B, PSMD8, TSLIG3C, LOC124904710, RNU6-140P, ECH1, HNRNPL, AC011455.1, RINL, GMFG, SAMD4B,
AC011445.2, PAF1, MED29, ENSG00000288919, ZFP36, MIR4530, SUPT5H, TIMM50, EID2B, AC011500.3, EID2, ENSG00000269588, ENSG00000269188, ENSG00000291312, PSMC4, ZNF546, ZNF780B, ZNF780A, AC005614.1, ENSG00000269749, CCNP, SERTAD1, AC010271.2, ITPKC, COQ8B,
SNRPA, ACTMAP, RAB4B, ENSG00000171570, EGLN2, HNRNPUL1, CCDC97, LOC105372401, EXOSC5, BCKDHA, B3GNT8, ERICH4, MIR6797, ERFL, DEDD2, ZNF526, GSK3A, ENSG00000279539, ERF, ENSG00000268643, PAFAH1B3, PRR19, MEGF8, ENSG00000213904, PHLDB3,
ZNF575, SMG9, ZNF283, ZNF223, ZNF234, ENSG00000289428, ZNF112, MIR4531, ENSG00000288773, BCL3, APOC1P1, APOC2, MARK4, CKM, ENSG00000242675, ERCC2, PPP1R13L, POLR1G, ERCC1, FOSB, OPA3, EML2-AS1, AC074212.1, SIX5, SYMPK,
FOXA3, IRF2BP1, MYPOP, CCDC61, PPP5C, CALM3, PPP5D1P, ENSG00000279161, AP2S1, ARHGAP35, TMEM160, SAE1, MIR3190, MIR3191, CCDC9, AC008532.1, INAFM1, DHX34, ENSG00000288827, KPTN, ENSG00000268061, NAPA, BICRA, AC010519.1, BICRA-AS2,
SELENOW, ODAD1, KDELR1, GRWD1, KCNJ14, LMTK3, SACK1E, DBP, CA11, IZUMO1, FUT1, HSD17B14, NUCB1, NUCB1-AS1, ENSG00000267335, CGB1, C19orf73, TRPM4, CD37, TEAD2, DKKL1, GFY, SLC17A7, ALDH16A1, FLT3LG,
ENSG00000273189, PRRG2, RRAS, SCAF1, FUZ, PTOV1, PTOV1-AS1, PNKP, MIR4750, VRK3, ZNF473, NR1H2, NAPSA, GARIN5A, EMC10, JOSD2, LRRC4B, SHANK1, C19orf48P, KLK1, ENSG00000269403, SIGLEC10, ZNF175, ENSG00000289967, LINC01530,
SPACA6, MIRLET7E, MIR99B, MIR125A, PPP2R1A, AC022150.1, ZNF611, ZNF888, ENSG00000269646, ZNF816, ZNF816-ZNF321P, ZNF160, BIRC8, ZNF525, ZNF331, MYADM, TMC4, LILRA4, ENSG00000213016, ENSG00000235181, LILRB1, LILRB4, ENSG00000275012, PPP1R12C, DNAAF3,
LOC124904795, SYT5, KMT5C, AC020922.4, AC020922.3, RPL28, TMEM238, UBE2S, NAT14, ZNF579, CCDC106, EPN1, NLRP11, NLRP5, LINC01864, ZNF444, ZNF583, USP29, ZNF814, LOC124904784, ZNF274, ZNF8-ERVK3-1, ZNF8-DT, ZNF8, ERVK3-1,
RPS5, MIR4754, ZNF446, AC012313.7, SLC27A5, AC012313.9, MIR6807, RPL23AP79, LOC105373346, TRAPPC12, ADI1, LOC124907725, RNASEH1, RNASEH1-DT, ENSG00000286905, AC017053.1, LINC01871, ENSG00000236008, ADAM17, ENSG00000271855, TAF1B, AC010969.1, CYS1, RRM2, ODC1,
ENSG00000257135, AC007314.1, PDIA6, SLC66A3, MIR3681HG, AC009486.1, DDX1, AC130710.1, RAD51AP2, RHOB, ENSG00000290108, AC012065.1, LDAH, APOB, ATAD2B, UBXN2A, WDCP, PFN4, FAM228B, LOC124900541, ITSN2, AC012073.1, ENSG00000289567, ENSG00000235072, ASXL2,
KCNK3, EMILIN1, KHK, MPV17, PPM1G, NRBP1, ZNF512, ENSG00000259080, SUPT7L, SLC4A1AP, PCARE, CLIP4, ALK, YPEL5, CAPN14, RNA5SP90, EHD3, MEMO1, DPY30, ENSG00000288937, NLRC4, YIPF4, TTC27, LTBP1, ENSG00000119812,
ENSG00000228262, STRN, SULT6B1, CEBPZOS, PIRAT1, RMDN2, ATL2, ENSG00000252473, AC013480.1, AC010883.3, THADA, PLEKHH2, RN7SL455P, LRPPRC, ENSG00000288707, PPM1B, ENSG00000273106, ENSG00000285542, AC093732.1, MSH6, U6, STON1-GTF2A1L, STON1, LHCGR, ENSG00000279956,
NRXN1, CHAC2, EML6, RPS27A, CLHC1, PRORSD1P, CFAP36, PPP4R3B-DT, PPP4R3B, PNPT1, BCL11A, RN7SL361P, RN7SL632P, REL, REL-DT, PUS10, PEX13, SANBR, ENSG00000212978, DEMA1, XPO1, FAM161A, ENSG00000289247, PELI1, LOC105374768,
ENSG00000289176, LGALSL, ENSG00000223935, AFTPH, ENSG00000260101, LINC02579, LINC02245, ACTR2, ENSG00000273763, AC012370.1, PNO1, DNAAF10, APLF, FBXO48, ARHGAP25, NFU1, AAK1, ANXA4, SMANTIS, PCBP1-AS1, PCBP1, PCYOX1, AC022201.2, CLEC4F, TEX261,
ENSG00000258881, PAIP2B, ZNF638, DYSF, SFXN5, NOTO, SMYD5, FBXO41, ALMS1, ENSG00000285068, STAMBP, DGUOK, AC073263.1, MOB1A, WDR54, ENSG00000159239, C2orf81, RTKN, INO80B, INO80B-WBP1, MOGS, AC005041.5, TTC31, CCDC142, AUP1,
HTRA2, LOXL3, DOK1, HK2, MRPL19, AC110614.1, AC022210.2, LINC01964, ENSG00000235463, ENSG00000246575, SH2D6, AC062037.3, MAT2A, PARTICL, GGCX, VAMP8, RNF181, ENSG00000288858, TMEM150A, USP39, SFTPB, RN7SKP83, POLR1A, PTCD3, IMMT,
AC009309.1, KDM3A, CHMP3, THNSL2, RPIA, EIF2AK3, IGKC, ENSG00000290104, ENSG00000197794, MAL, ENSG00000233850, AC103563.2, ENSG00000288960, ZNF892, ENSG00000289370, FAHD2A, ASTL, TMEM127, CIAO1, SNRNP200, AC021188.1, ITPRIPL1, NCAPH, KANSL3, ENSG00000271569,
ACTR1B, LOC124900516, INPP4A, TSGA10, LIPT1, ENSG00000273155, MITD1, MRPL30, TXNDC9, AC018690.1, PDCL3, RPL31, AC016738.1, CNOT11, LOC105373514, MAP4K4, ENSG00000281162, ENSG00000289167, IL1R2, IL1R1-AS1, TMEM182, AC068535.2, LOC124900520, POU3F3, AC018730.1,
TGFBRAP1, TSLIG2, ENSG00000272994, ENSG00000290119, UXS1, AC108868.2, GCC2, MIR4265, BCL2L11, RPL34P8, ANAPC1, MERTK, ZC3H8, ZC3H6, POLR1B, CHCHD5, SLC20A1, ENSG00000237753, CKAP2L, PSD4, ENSG00000234174, SLC35F5, AC064856.1, DDX18, CCDC93,
ENSG00000279227, DBI, C2orf76, SCTR-AS1, TMEM177, CLASP1, NIFK-AS1, PROC, IWS1, ENSG00000272789, LIMS2, WDR33, AMMECR1L, SAP130, LINC02572, ENSG00000286957, TEKT4P3, VMA22, IMP4, PLEKHB2, NCKAP5-AS1, MIR3679, ENSG00000289534, MGAT5, SPOPL,
ENSG00000228043, AC079793.1, ZEB2, ZEB2-AS1, ENSG00000275372, ENSG00000273537, ENSG00000277444, ENSG00000232606, ENSG00000287115, ENSG00000276706, TEX41, ORC4, MBD5, RND3, ARL5A, ARL6IP6, PRPF40A, RNU6-1001P, ERMN, RNU2-21P, TANC1, ENSG00000270893, RBMS1, PSMD14-DT, IFIH1,
GCA, SCN2A, TTC21B, DHRS9, FASTKD1, PPIG, PHOSPHO2, CFAP210, ENSG00000213160, SSB, GORASP2, DCAF17, METTL8, CYBRD1, DYNC1I2, METAP1D, ITGA6, AC078883.2, LOC100289479, CDCA7, LINC01960, CIRSR, SCRN3, ATP5MC3, HOXD9,
ENSG00000218175, LINC01117, ENSG00000237053, NFE2L2, AC079305.1, RBM45, PRKRA, PJVK, FKBP7, AC068196.1, CERKL, ENSG00000260742, NUP35, LOC105373780, ZC3H15, PMS1, ORMDL1, ENSG00000290089, NEMP2, NEMP2-DT, RN7SKP179, GLS, STAT4-AS1, SF3B1, COQ10B,
HSPD1, TYW5, MAIP1, ENSG00000287299, KCTD18, RNA5SP115, ORC2, ENSG00000183308, FLACC1, CDK15, KIAA2012, FAM117B, ICA1L, CD28, ENSG00000236681, NDUFS1, EEF1B2, FASTKD2, MDH1B, MIR3130-2, MIR3130-1, ENSG00000237892, KLF7, AC007879.4, FZD5,
PLEKHM3, RPE, ACADL, CPS1, LANCL1, MIR4776-1, MIR4776-2, AC079610.1, BARD1, SNHG31, ATIC, AC092844.1, MREG, RPL37A, RPL37A-DT, LOC124907978, LOC105373876, TNS1-AS1, AAMP, RPL19P5, CATIP, CATIP-AS2, CATIP-AS1, SLC11A1, VIL1,
TTLL4, AC009974.2, PRKAG3, WNT10A, ATG9A, ENSG00000232789, AC053503.4, SPEG, SPEGNB, AC019211.1, EPHA4, AC079834.2, FARSB, WDFY1, ENSG00000286239, MRPL44, AC073052.2, ENSG00000289265, MIR5702, IRS1, AC010735.2, RHBDD1, ENSG00000290086, MIR5703, RN7SKP283,
TRIP12, FBXO36, SP140, SP110, ENSG00000289157, GPR55, NUCLEOLIN, LINC00471, PTMA, PDE6D, DIS3L2, KCNJ13, NEU2, INPP5D, SCARNA6, MROH2A, TRPM8, COPS8, COPS8-DT, LOC105373953, COL6A3, AC112721.2, AC104667.1, SCLY, ESPNL,
KLHL30, ILKAP, LINC02991, AC079612.2, ANKMY1, DUSP28, CROCC2, MTERF4, ENSG00000289253, PPP1R7, PASK, ANO7, FARP2, LOC105373973, STK25, ENSG00000289555, THAP4, ATG4B, ING5, NEU4, LOC124905349, PDCD1, C20orf96, TRIB3, RBCK1,
FAM110A, RPS10P5, ANGPT4, PSMF1, AL110114.1, SDCBP2-AS1, SIRPG, ENSG00000234282, STK35, ENSG00000226644, ENSG00000286022, AL121899.4, SNRPB, IDH3B, ENSG00000228293, CPXM1, GNRH2, UBOX5-AS1, LZTS3, ENSG00000289183, ADISSP, SPEF1, CDC25B, CENPB, PANK2,
ENSG00000229539, RNF24, TMEM230, CDS2, PCNA, CHGB, TRMT6, MCM8, ENSG00000286235, AL023913.1, JAG1, ESF1, NDUFAF5, RRBP1, ZNF133, DZANK1, POLR3F, RBBP9, SMIM26, ENSG00000284776, RNU6ATAC34P, LINC00652, ENSG00000149443, RPL12P12, CFAP61,
CRNKL1, ENSG00000226875, ENSG00000279164, GZF1, RNA5SP479, NAPB, AL109954.2, AL109954.1, CST13P, APMAP, AL035661.2, ACSS1, ZNF337, ENSG00000226465, ENSG00000236121, REM1, DEFB124, HM13, HM13-IT1, ID1, ENSG00000289875, BCL2L1-AS1, BCL2L1, TPX2, ENSG00000289492,
PDRG1, AL031658.2, TM9SF4, TSPY26P, ASXL1, NOL4L-AS1, NOL4L-DT, C20orf203, COMMD7, ENSG00000285382, DNMT3B, EFCAB8, BPIFB9P, CBFA2T2, AL121906.2, C20orf144, CHMP4B, ZNF341-AS1, RALY-AS1, ASIP, TP53INP2, MMP24OS, ENSG00000230155, CPNE1, RBM12,
ROMO1, NFS1, EPB41L1, DLGAP4, TGIF2, DLGAP4-AS1, TGIF2-RAB5IF, ENSG00000289373, NDRG3, SAMHD1, RBL1, AL136172.1, MANBAL, SRC, CTNNBL1, TTI1, RPRD1B, LBP, SNORA71D, SNHG11, ADIG, ENSG00000289012, SACK1D, AL023803.2, MAFB,
SNHG35, RNU6-1018P, ENSG00000229892, ENSG00000277611, SGK2, IFT52, Z98752.4, LINC01728, ENSG00000168746, TTPAL, SERINC3, PABPC1L, STK4, STK4-DT, SEMG2, MATN4, SYS1, SYS1-DBNDD2, ENSG00000232135, DNTTIP1, WFDC3, UBE2C, ACOT8, ZSWIM3, ZSWIM1,
PCIF1, AL162458.1, ZNF335, MMP9, SLC35H1, LOC124904917, AL133520.1, RPL35AP, RNU6-563P, CSE1L, CSE1L-DT, ZNFX1, ZFAS1, SNORD12C, ENSG00000274760, ENSG00000277830, RNF114, UBE2V1, PEDS1, PEDS1-UBE2V1, ENSG00000279835, NFATC2, RNU6-347P, ENSG00000234821, BCAS1,
PFDN4, MC3R, AURKA, CSTF1, LINC01716, ENSG00000289199, RAE1, RBM38, AL035541.1, ZBP1, VAPB, STX16, STX16-NPEPL1, ENSG00000215440, GNAS-AS1, ENSG00000274491, ENSG00000275069, GNAS, ENSG00000225806, CTSZ, PRELID3B, ZNF831, AL035250.1, PHACTR3, MIR646,
MTG2, ENSG00000289537, ENSG00000130703, LAMA5, CABLES2, SLCO4A1, AL357033.1, AL357033.3, ENSG00000277496, LINC00659, OGFR, SLC17A9, AL096828.3, BIRC7, MIR3196, CHRNA4, EEF1A2, LOC105372725, PPDPF, HELZ2, GMEB2, MHENCR, RTEL1, LIME1, ENSG00000273047,
TPD52L2, ENSG00000268858, ENSG00000290226, DNAJC5, SAMD10, SOX18, AL121581.2, C21orf91, MRPL39, JAM2, ATP5PF, GABPA, ADAMTS1, RPL10P1, LINC01697, RWDD2B, CCT8, MAP3K7CL, KRTAP25-1, ENSG00000223799, IL10RB, IFNAR1, ENSG00000289238, ITSN1, CRYZL1,
ENSG00000237945, ATP5PO, KCNE1, ENSG00000288711, CBR1, ENSG00000289001, MORC3, AP000692.2, VPS26C, AP001412.1, DSCR10, LOC100288590, ENSG00000289927, ETS2, ENSG00000289445, BRWD1, ENSG00000255568, HMGN1, GET1, GET1-SH3BGR, LOC124900473, RIPK4, ENSG00000289513, AP001619.1, ZNF295-AS1,
ZBTB21, UMODL1, UMODL1-AS1, SLC37A1, NDUFV3, PKNOX1, TMEM97P1, RRP1, AGPAT3, TRAPPC10, CFAP410, AP001062.2, TRPM2, POFUT2, ENSG00000223768, MTCO1P3, AJ011931.1, C21orf58, PCNT, LOC128092249, ENSG00000289511, ENSG00000253460, ENSG00000237438, HDHD5, HDHD5-AS1,
LOC101929372, PEX26, AC016027.1, ENSG00000288683, HIRA, AC000068.2, COMT, TXNRD2, ARVCF, MIR185, DGCR8, SNORA77B, PRODHLP, DGCR6L, AC007663.3, KLHL22, CRKL, P2RX6, SDF2L1, ENSG00000284630, PPIL2, MAPK1, TOP3B, IGLV4-69, IGLVI-68,
ENSG00000253794, PRAMENP, IGLV4-60, ENSG00000253126, IGLV11-55, VPREB1, ENSG00000211643, IGLV1-51, IGLV1-50, IGLV9-49, IGLV1-47, IGLV7-46, ENSG00000232603, IGLV3-25, IGLV3-19, IGLV3-10, ENSG00000253234, ENSG00000226420, IGLV4-3, ENSG00000211673, IGLL5, IGLC1, IGLJ5, IGLJ7, GNAZ,
IGLL1, AP000345.2, RGL4, VPREB3, ENSG00000225098, SPECC1L, ENSG00000215464, SPECC1L-ADORA2A, SNRPD3, GUCD1, GGT1, KIAA1671, CRYBB2P1, ENSG00000289489, LOC124905171, HSCB, CHEK2, EMID1, AL031186.1, RHBDD3, EWSR1, AP1B1, ENSG00000290778, NIPSNAP1, ZMAT5,
UQCR10, AC004882.3, ASCC2, OSM, MTFP1, LOC107985579, GAL3ST1, DUSP18, OSBP2, ENSG00000237977, MORC2-AS1, MORC2, TUG1, SMTN, LIMK2, PIK3IP1, ENSG00000228839, SFI1, AL008719.1, LARGE1, LARGE1-AS1, HMGXB4, Z82244.2, Z82244.1, HMOX1
